Organism: Rattus norvegicus
Source: Alliance of Genome Resources disease annotations
Evidence codes: IEA electronic annotation

Associated genes (1):
- Il17rd (interleukin 17 receptor D): implicated via orthology, IEA based on IL17RD (Hsa)

Disease: hypogonadotropic hypogonadism 18 with or without anosmia
A hypogonadotropic hypogonadism that has material basis in heterozygous or homozygous mutation in the IL17RD gene on chromosome 3p14, sometimes in association with mutation in other genes.
Identifier: DOID:0090076
Synonyms: HH18; IL17RD-RELATED CONDITION
Parent terms: is a autosomal dominant disease; is a autosomal recessive disease; is a hypogonadotropic hypogonadism; is a Olfaction Disorders
